Organism: Arabidopsis thaliana
Source: Gene Ontology annotations
Aspect: biological process
Evidence codes: IMP mutant phenotype

Genes annotated directly (2):
- AT4G02720 (Ras-induced vulval development antagonist protein): acts upstream of or within, IMP PMID:26139346
- AT5G14520 (pescadillo-like protein): acts upstream of or within, IMP PMID:23909681

Further genes annotated to more specific terms (1):
- TOR (target of rapamycin)

GO term: regulation of rRNA processing
Any process that modulates the frequency, rate or extent of rRNA processing.
Identifier: GO:2000232
Parent terms: is a regulation of gene expression; is a regulation of RNA metabolic process
Regulates: regulates rRNA processing
Child terms with annotated genes: positive regulation of rRNA processing (1)
